Organism: Homo sapiens
Source: miEAA, miRWalk Diseases mature

microRNAs (10):
hsa-miR-124-3p, hsa-miR-125a-5p, hsa-miR-125b-5p, hsa-miR-128-3p, hsa-miR-199b-5p, hsa-miR-324-5p, hsa-miR-326, hsa-miR-34a-5p, hsa-miR-383-5p, hsa-miR-9-5p

microRNA set: Medulloblastoma
